nucleus localization (GO:0051647)
Mus musculus, miEAA, GO Annotations indirect mature

microRNAs (28):
mmu-let-7b-5p, mmu-miR-124-3p, mmu-miR-133a-3p, mmu-miR-136-5p, mmu-miR-15a-5p, mmu-miR-17-5p, mmu-miR-188-5p, mmu-miR-1a-3p, mmu-miR-210-3p, mmu-miR-223-3p, mmu-miR-301b-3p, mmu-miR-3065-5p, mmu-miR-31-5p, mmu-miR-330-5p, mmu-miR-340-5p, mmu-miR-370-3p, mmu-miR-466d-5p, mmu-miR-466f, mmu-miR-466h-5p, mmu-miR-466i-5p, mmu-miR-466j, mmu-miR-466k, mmu-miR-466l-5p, mmu-miR-466m-5p, mmu-miR-466n-5p,
mmu-miR-666-3p, mmu-miR-669m-5p, mmu-miR-99b-5p
